# intestinal stem cell homeostasis

Organism: Mus musculus
Source: Gene Ontology annotations
Aspect: biological process
Evidence codes: IMP mutant phenotype

Any biological process involved in the maintenance of the steady-state number of intestinal stem cells within a population of cells.

Genes annotated directly (6):
- Lpcat3 (lysophosphatidylcholine acyltransferase 3): involved in, IMP PMID:29395055
- Tmem63b (transmembrane protein 63b): involved in, IMP PMID:39513891
- Znhit1 (zinc finger, HIT domain containing 1): involved in, IMP PMID:30842416
- Pla2g10 (phospholipase A2, group X): involved in, IMP PMID:27292189
- Lgr4 (leucine-rich repeat-containing G protein-coupled receptor 4): acts upstream of or within, IMP PMID:24680895
- Nod2 (nucleotide-binding oligomerization domain containing 2): involved in, IMP PMID:31919280

Identifier: GO:0036335
Parent terms: is a homeostasis of number of cells
